GO term: positive regulation of bile acid biosynthetic process
Species: Bos taurus
Database: Gene Ontology annotations
Description: Any process that activates or increases the frequency, rate or extent of the chemical reactions and pathways resulting in the formation of bile acids.
Identifier: GO:0070859
Synonyms: positive regulation of bile acid anabolism; positive regulation of bile acid biosynthesis; positive regulation of bile acid formation; positive regulation of bile acid synthesis; up regulation of bile acid biosynthetic process; up-regulation of bile acid biosynthetic process
Parent terms: is a positive regulation of steroid biosynthetic process; is a positive regulation of small molecule metabolic process; is a regulation of bile acid biosynthetic process
Regulates: positively regulates bile acid biosynthetic process
Aspect: biological process
Evidence codes: ISS sequence or structural similarity

Genes annotated directly (1):
- NR1D1 (nuclear receptor subfamily 1 group D member 1): involved in, ISS
